Organism: Rattus norvegicus
Source: Alliance of Genome Resources disease annotations
Evidence codes: IEA electronic annotation

Associated genes (1):
- Wnt3 (Wnt family member 3): implicated via orthology, IEA based on WNT3 (Hsa)

Disease: tetraamelia syndrome 1
A tetraamelia syndrome characterized by complete limb agenesis without defects of scapulae or clavicles that has material basis in homozygous or compound heterozygous mutation in WNT3 on chromosome 17q21.31-q21.32.
Identifier: DOID:0112192
Synonyms: TETAMS1; Tetra-Amelia Autosomal Recessive; Tetraamelia, Autosomal Recessive; tetra-amelia syndrome 1; tetraamelia syndrome, autosomal recessive; WNT3-RELATED CONDITION
Parent terms: is a autosomal recessive disease; is a tetraamelia syndrome
